Gene list: 20500816-Table1
Species: Homo sapiens
Database: Harmonizome dataset GeneSigDB Published Gene Signatures
Study: PMID:20500816
Link: http://genesigdb.org/genesigdb/signaturedetail.jsp?signatureId=20500816-Table1
Set type: PubMedID
Association: gene-PubMedID associations by PubMedID of publication reporting gene signature
Measurement: association by data aggregation

Genes (58):
ZBTB38, ID3, COL6A1, SLC25A30, CDH3, SLC39A10, PTGER4, TFPI, TMC4, MSRB3, GDF15, RIOX2, ELF3, KLF2, YOD1, RAD18, HLA-DMA, MME, MT2A, QKI, MYCBP, KLF5, APLP2, MT1G, MT1H,
CCNE2, SLC30A1, STAMBPL1, NRP1, FOS, LGALS8, WARS1, MYBL1, HSPD1, SEMA3B, RLN2, CLDN3, EIF2S1, ANOS1, CARS1, CEBPG, NAV3, JAG1, TPM1, MERTK, GARS1, GSN, ELF4, DUSP6, RIOK3,
ID1, UAP1, MAN1C1, ALCAM, CLU, HCG4, SLC7A5, SYNJ2
